Set: Thyroid Diseases
Species: Homo sapiens
Database: Harmonizome dataset HuGE Navigator Gene-Phenotype Associations
Set type: phenotype
Association: gene-phenotype associations by automated GWAS curation
Measurement: genetic association by text-mining

Genes (53):
IGF1, DACT2, BRAF, SLC26A4, VDR, TNF, KRAS, IL2RA, CXCL12, DIO1, HLA-DQB1, PTPN22, IL1B, GNB3, FOXE1, NTRK1, NRAS, PDE4D, FCRL3, IGFBP3, HLA-DQA1, IL12B, HLA-DRB1, CTLA4, TPO,
DIO2, STAT4, ARID5B, HRG, GNAQ, RET, INS, MYC, THRB, TG, PDE10A, CYP1A1, TP53, IL18, ERBB3, DNASE1, NRXN3, IL1A, POU1F1, PPARG, TSHR, CD226, CLEC16A, IL1RN, IL10,
PDE8B, SLC6A4, CYP1A2
